Organism: Sus scrofa
Source: TISSUES (Jensen lab), experiments channel; confidence from 1 to 5 (part 2 of 3)
Aspect: BrendaTissueOBO

Genes annotated directly: confidence 0, Array, continued:
SLC29A4 LCOR RPUSD1 PAK3 FAM181B PICK1 MREG CACNA2D2 ODR4 SOD2 DYNLT3 ROR1 GRIK5 POLR2J TJP2 LOC110261298 TKTL2 SPNS1 CUEDC1 ASF1B RIMS4 ACOT6 ZNF385B CYP2J34 SERPINB5
PIKFYVE FXYD2 CDK2AP1 NECTIN2 LRFN1 PSMD1 SGMS2 FLYWCH1 TRIM15 ESAM SPSB4 QPCTL NSUN2 PTCD3 ANKRD49 PELO DENND2D HMBS DPYD MTAP UCP3 COL19A1 VWA5A IFFO2 DNAJB3
SPPL2A PSMA5 ZNF449 HBM PCSK2 FGFR3 PCDH17 CUL4B KIF14 ANKLE1 VPS11 PRSS12 LOC100524873 ADAM11 NINL IFT38 EFNA5 SENP5 MID1IP1 C11orf1 ZDHHC18 CP ABCC10 NKX6-1 NR5A2
PTOV1 CD248 CCDC61 IL11RA LRFN3 IMPG1 INTS6 CHN1 WDR11 TMEM26 KITLG ARL10 EEF2KMT WDR47 SEMA3F LOC100154782 UCP2 SEMA3G DNAJA4 RXRG ZNF740 GPR52 NT5M MYL1 CHRNB1
EXTL1 MRPS31 DACH1 BCDIN3D ARSJ DPH5 ADGRF3 PRMT1 STON2 OR13C3 MEGF11 HTR1E PHKB PLCH1 MOB3C CBY2 ATP7A PIP4P1 AGAP3 CACNA2D1 TMEM140 PPM1G CTSA CHRNA3 HOXB4
TRAF2 KIFC1 P2RY4 SLC45A4 HNF1A METTL9 NEIL1 PREB RRP9 IZUMO1 CDC14A HOXD3 OR1D5 GFRA2 LRRC75B PYROXD1 LOC100738739 SYT1 MIRLET7I ARID3B TBCB ZNF687 SIRAL2 MYBPH SERPIND1
DMTN PDCD5 IGSF9 MTCP1 UFSP2 LRRC15 CDH18 PRSS55 F5 SNX2 PWWP3A LOC100515551 EVI2B CNP URM1 SMC6 OSBPL5 NPM3 GNA14 ZFYVE27 UTP23 PIK3CD DENND4B TAF8 CNGA2
THAP4 LRRC61 SFT2D2 FAM185A C1H15orf61 PAPLN SLC26A6 RIMS1 ASB3 DDX20 RSPH14 GPR75 OLF42-3 TXLNB SRP68 LOC100739499 EDDM3B NEK10 HDAC2 CCDC136 LOC100513415 MCRIP2 USP19 LOC100156904 CD1.1
CNTNAP1 GSTO1 MED7 LRRC43 UNC80 CTNNA3 ZNF467 ZC3H12C LRFN2 STPG3 FAM149A RALGPS2 NR4A1 LGALS12 IFT88 TRABD DDX10 SHROOM2 A0A287A642_PIG STING1 TEX10 SLA EHD4 COX15 PLEKHH2
CDCA7 TET3 TOMM20 CHCHD5 ACBD4 BUB1B METTL25B SDCCAG8 SPATA6 ZC3H6 NME6 NLRP4 FNBP1L SCN2B GCHFR LOC100524737 TMEM107 LRSAM1 TANC1 EML2 IGDCC4 FRMPD2 CCNJL AMN STYK1
STARD10 ADD2 CLMB LONP2 PIAS3 RTRAF OAZ2 GPER1 FRG1 CECR2 PJA1 NCR2 ZIC1 LACC1 TAF1C RUFY3 TADA2A BUD31 CTSS UBA5 HBS1L ADRA2B ODAD4 MGME1 RAB27A
TLL2 SSRP1 TINF2 UNC119 SKAP2 KLHL12 PDLIM3 PHC1 C15orf39 LOC110255232 ALKBH2 MAPK10 TTYH1 LIPT2 PSMG4 TMEM168 RBKS VPS37A CRYGS FMO1 WWC2 TRIM10 SMAP1 IKBIP HAO2
MLLT3 GEMIN5 EIF1B TMEM176A ASXL3 SCN5A DFFB PSMB9 EDNRA PDK1 SUGCT TBC1D30 SP110 F1RJ99_PIG NR1H2 LOC106510297 IZUMO3 PPOX KCNK1 HGF NEMP2 STRIP1 GSTZ1 LAGE3 SLC4A3
LOC100511340 EPHA8 B4GALT3 SH2B1 THAP7 EPHB4 OLFM3 STARD8 INTS4 EAPP PRLR LOC106504545 NSUN4 LOC100153490 TMEM204 EEIG2 DZIP1 RNF167 TUFT1 SCAMP5 ZBTB1 KRT32 POLR3B OTULINL NDUFB4
NT5DC1 SLC17A5 SOCS4 PRKAG2 TNNI1 PEX14 MMRN1 EFNB2 CLCN1 VWC2 CORO1A NHSL3 ADAR NFX1 SCNM1 SBSN STAG3 IFFO1 ARSG GPR63 SFSWAP LEMD3 LOC100738642 BACC1 ZFP1
RPAP3 NKX2-1 CMAS METAP1D LOC100153496 DALRD3 CMTM6 GLCE AMDHD2 ENO4 NME7 SLC26A2 SYNGR3 DLK2 HELLS ARHGEF39 ZBTB6 CUL2 ANKRD33B UBE2G2 ACP6 ANAPC7 JCHAIN LOC100153719 IGSF9B
ASB7 NMUR2 WASF3 RGS12 KIF2C GTF2E2 TRAF3 ABL1 MR1 NOX4 RPL10L FASTKD3 SLC20A2 ETV3 URGCP ICE2 SLC30A10 TAPT1 USP35 NUDT13 CLDN8 DARS2 F1SMH2_PIG PIN1 C9
WFDC1 LOC100156611 HS3ST5 FZD6 LY9 MYF6 OTOP3 OBP2B PRKN A0A287B5P1_PIG RWDD3 S100A2 CDC20 GALNT7 RARS1 FAM114A2 INA L3MBTL3 LOC106506400 BATF3 VILL LOC396700 LNX2 LY6H STARD7
CYP11A1 KCNE1 S100A14 ALKBH4 WDR97 SALL3 C15H2orf69 TUBGCP5 GLTPD2 TSPAN7 ZNF451 ABHD11 ACTL6A WDR6 UIMC1 CHIT1 TFF2 LOC102164650 TTI1 ITIH4 MEAK7 TRIM3 SDR39U1 IGSF8 MT-2B
HCAR1 MIR1271 GABRB2 AKNA VPREB1 EMC9 CACNG1 NOC3L MLH1 LOC100155088 YBX2 CLDN25 NBN SLC1A1 SPATC1 NAAA ITGA2B CXorf38 ALAS1 TP53 RHOD VDR CYBC1 BSPRY PAX4
PTN NABP2 DSG1 SCARF2 TMCC1 IL12A DUSP21 CHRDL2 TAGLN3 GARIN1A ASB5 ZNF697 C17H20orf173 SLC3A1 FUBP3 ST6GALNAC4 FNTB A0A286ZHX0_PIG DHX40 SKA3 LOC100516280 DLG2 NAPSA CCL4 LOC100622415
PSTPIP1 LOC100513362 DHH ARL11 SP7 C5H12orf57 TMEM237 LOC100514356 USP28 NHLRC2 NMD3 ANKRD46 ATXN7L2 TSC2 LOC641352 ORC1 SPOP ZNF839 MFAP3L F1SER8_PIG WDHD1 FBLL1 MCEE LGI1 INPP5F
NRAP VAMP4 GPN1 HOMER2 SIX1 MAP3K20 FOLH1B REEP1 EMC2 LOC100156995 RTN4IP1 ASNSD1 RAB3D MRPS27 CHGB LOC100522130 HYPK MRPL36 TTC9B F1RHG2_PIG CTTNBP2 METAP1 FLVCR1 NSMCE4A SPTB
BAG1 ACTL10 BICRA TMEM101 TLCD1 SRBD1 BLOC1S1 PRG4 TAMALIN SLC6A2 METRN ATXN2L GJB1 CHCHD4 GPR176 ME3 PLEKHG5 TAF3 PRDM10 RFXANK RCAN2 RCBTB2 RARG TRAIP SIRT7
CD27 LOC100157267 HES3 CYRIA RANGRF NANOS2 HABP4 CCNG2 PTCHD1 XRCC6 MAT2B ABCG8 NPAS3 CACNA2D4 CNGA3 HSPA12B SNX21 C19orf12 DGKZ SLC13A3 DPF3 DOK7 GRHPR CHRNA9 C1GALT1
MAB21L4 PPIH KIF17 TRMT9B ZNF668 FBXO4 LIPG WWC1 RAI2 LIG4 LOC100521877 COL4A5 GALNT8 CACNA1G AQP2 CCDC137 CAB39L AWAT2 LZIC LOC100156107 BPNT1 MAIP1 IPO8 TMEM176B MNX1
INIP TDG TPRG1L PHF7 WEE2 MDGA1 ZNF641 PAOX WDR45 GP2 TTI2 TBC1D19 CADPS2 TARDBP CNTFR LOC100156062 DHCR7 NUS1 RBM7 SUMO3 TMEM89 RPS11 FCRLA NUDT2 UBE2J2
DZANK1 USP10 PEX11A MANSC4 ARHGAP44 DIPK2A PYGB RAB35 C2orf76 MYO10 CIITA LOC100152206 SLC61A1 MIR484 PIK3R4 TMEM255B RCHY1 LRRC18 SESN2 GFM1 SLC68A1 VTA1 NOXA1 SLC2A11 NKX1-2
SLFNL1 DFFA ERICH3 ADPRH LPCAT2 IL16 AP4E1 C11orf80 SMOC1 LOC100523780 AGBL5 STX11 MOV10 ST14 BTNL9 XRCC1 TCF21 C2orf72 CYP2W1 GNB3 RPL26L1 E4F1 FAM180A CD2BP2 GFI1B
WHRN TNFRSF19 RITA1 TRAF7 RAP1GDS1 LEO1 RAB11FIP3 RAB37 AMBP SELENOS GRP CCT8L2 P2RY10 LOC100124654 SEMA4G RBAK DOLPP1 CHD1L DNAH9 EGLN2 LOC100525026 MTMR11 PODN LHX6 TCEAL1
SEMA4F WRNIP1 ENDOD1 ANAPC5 FNDC3A SLC5A6 MTMR14 C8H4orf50 LOC110260678 RMP64 KLHL32 SLCO5A1 ARL2BP NOP9 ATRIP FLOT2 NFRKB MTFR1 BPIFA1 SPATA2L USP12 LYPD5 FAM221B UBXN2A TOR4A
ANKRD29 LMBR1L PRKCG SNX14 ZSWIM6 H2AC1 IZUMO2 TDRD3 GJA5 LOC100525239 FERMT1 IVL RUNX1 STK33 TOMM20L CAMK1 RBP7 ABCA5 HEATR6 TRNAU1AP ENGASE PRPF3 HCRT NCKAP5 MS4A8
PPP2R2A DCLRE1A SPATA13 PLEKHO1 XKRX INKA2 PPME1 LOC100513011 GDAP2 FAM234A TMEM252 EMC3 SLC25A25 NCAPH2 WIPF3 NUP188 TLE2 CHIC1 GNG14 FDPS DPP8 PRICKLE2 SLC9A2 TMEM100 DUSP13B
TBC1D2B A0A5G2RHI4_PIG SNRPC TIAM2 ZNF512 NKX3-1 BCL3 WDR46 BAMBI SMPD3 WDR76 PLS1 BCCIP MMP1 MEMO1 SNX11 C6H19orf18 PLXNB1 MTA2 FEZ1 SLC7A14 TMEM201 RNF144B DNAJC15 KIAA0513
TLNRD1 USP36 FTSJ1 CAMK2N1 MAGI1 LOC100158011 COMMD2 SLC41A2 CACNA1E CDC42BPB HTR3A GOLGB1 NIT2 FMNL1 RNF139 USF2 CD200R1 FOXD4 NEFL RNASEK PRDM15 DARS1 ZNF24 PKDCC DNAJC21
RAD18 ATG16L1 C12orf29 LOC100523310 KIF1C GSS TMEM139 DENND2A EIF2B3 IL25 ROR2 ASNS SLC28A3 SMARCD3 KCNJ9 CHRNA10 UACA ZNF335 ADRA1B LOC100153240 NHERF1 CCDC107 VTI1B STAM MMAB
CMTR1 ZNF671 GNL2 PLPP7 TNFAIP8 FBXL6 FBXO7 KHK ZNF395 NSD1 KLHL35 OR52R1 A1CF DYNC1I1 ITFG2 LETM1 HK1 BACH1 PRND TRMT10B CLNS1A DDX24 CDKN3 LGI4 NEGR1
SLC39A11 GPR87 RCL1 SLC38A6 FHL2 MIR184 FOXL1 TBKBP1 LOC110262267 NCALD N4BP3 NAA38 LOC100153261 TUBGCP6 PPP1R3G PDE7B TMEM160 DOCK3 NR0B1 TMEM108 LIMK2 NCBP2 SIX6 RPP30 GCLC
GPT AGMO WAP GNL3 ZNF239

Genes annotated directly: confidence 1, Array (4083):
SAR1A, NKRF, ANGPTL7, MICAL3, CREBRF, UFL1, MAP2, COG5, PACSIN1, SKA2, ACTR3B, STAT2, NUMA1, SRSF9, MAN1A1, ASCC1, GFAP, AGO1, ROMO1, MIR182, EPS15, MAMLD1, CLTC, LRP6, HS1BP3,
EP300, COG1, FXYD5, COL22A1, GNAI3, EHMT2, OFD1, RBM15, MAGEB18, BTBD1, EGFLAM, TBX15, JPT2, IRF3, AMD1, TRIP11, ENTREP3, C6orf89, AHCTF1, FBXO33, FAM102A, ROCK2, SCARA3, LIMA1, LOC100515042,
TMEM131, MED1, NXT2, EP400, LOC396787, ZNF572, FBP1, AAR2, PPP2R1B, FGF2, P4HA2, SMAD9, LMAN1, TTLL5, NQO2, ACAT2, BAZ1B, VWF, BCKDK, TTC7A, DENND10, TUT4, CCNB1, WIPF1, WNT9B,
PAEP, NIPSNAP3A, SNX1, SCPEP1, UQCRC2, PSME4, LOC100736710, NUP214, SPATS2, A0A5G2R0J5_PIG, E2F4, PARP8, HCN3, ZBTB7A, KLHL9, TOR1AIP1, UGT1A6, TRIM23, RBM26, TNS1, DPAGT1, KDR, HSPE1, ERLIN2, DCTN2,
LOC100520757, MIR130B, ATP8A1, SUCLG1, CYB5A, HDHD2, KAT6B, LOC100513346, PRRG1, M6PR, FYB1, MIR23A, STRADB, DIABLO, LAS1L, ACBD3, LOC100517771, SMYD2, LCLAT1, LOC100522263, TM9SF2, IFIT5, RALY, PPP6R1, MMS19,
ATXN3, BMP2K, PGLYRP1, TFG, TAP1, CD86, SYPL1, TRERF1, LGI3, HIPK4, ACTC1, DCUN1D5, SNRK, KPNB1, SLC25A37, RALGAPA1, RAB9A, IFT46, TWSG1, GUCY1A1, DTD1, RBSN, ELL, CCNG1, HECTD1,
ALDH18A1, ABCB9, CNOT3, TLCD3B, IFNGR1, MIR1224, KDM5B, K7GRN6_PIG, ANKFY1, CRKL, MLF2, SLC2A10, DENND4C, EIF2B1, SCAF4, TRIM8, AGK, SMTN, DNAJC10, PRMT2, RNASET2, PLD1, PRMT5, BCL11B, ZDHHC3,
FLNB, EMC1, YIPF2, SF3B3, KPTN, ZSCAN26, MORC2, MST1R, CCAR1, ZSCAN29, ZEB1, SEMA4D, TAF1, SLIT2, A0A287B6P1_PIG, SF3B4, TASOR, THRB, PHC3, APAF1, HIRA, LRP2, CFI, RNF11, LRRN4,
TEK, LOC100153468, PSME3, PAFAH1B2, GM2A, GPR137B, UBE2Q1, TMEM259, VIL1, TMEM165, EGFR, ssc-miR-455-3p, DGCR2, OXSR1, CHST10, ACSL4, RBM8A, FBXO39, CD2AP, TFB1M, ZNF831, LYVE1, MIR503, U2SURP, PCYT1A,
GALNT1, STIL, RTL1, CDCA7L, ATP1B3, TTC3, SH3KBP1, HP, A0A286ZW56_PIG, HP1BP3, RPS27, MIR133B, UFC1, PTBP3, GPR107, NAA15, UBALD2, FAM13A, NUCB1, SERINC3, COQ4, TOMM7, PERP, RPS6KC1, KLF7,
UBXN7, H2AZ1, ANGPTL1, CTF1, KCNMA1, C6H19orf33, ABCG2A, ZNF436, CES3, LOC100517649, CREBBP, TTLL3, SRCAP, CALCOCO2, TTC9, FMNL2, SHISA9, NUP155, WDTC1, ESPNL, KMT2C, CD9, MBNL2, PRKCA, LAMTOR5,
FZD10, DICER1, EI24, GTF3C4, IVD, HDAC6, LOC100524144, MAP1B, BYSL, RGS16, PDXK, C2, FXYD7, PCF11, MIR212, ARMCX3, CLPTM1, ALKBH5, GNB2, NUP210, ZZEF1, NTN1, TLR4, NOL3, SGK1,
ARHGEF17, SPP1, SSR3, TBC1D22A, TMED8, SALL2, SMO, OSMR, DDX28, KLHDC10, SRSF3, ATG5, ATP9B, ADORA2A, MARF1, ST3GAL3, A0A5G2R6Z1_PIG, DGKA, IRF9, TOR3A, DNAJA1, FZD7, ZNF516, PCSK6, PPP1R7,
RPP38, COQ6, IKBKE, MIR338, F1S7L1_PIG, YAP1, PHLDA1, SQLE, ZBTB47, SRSF4, ARMC1, PDCD1LG2, ZNF362, ATP10D, DSPP, BACE1, RBM10, CADM1, RPL27A, FIBIN, FKBP15, KAT14, AFDN, CYB5B, RPS6KB1,
DOP1A, MAPKBP1, LOC100154979, TNRC6C, ASAP2, ATP2B3, TSHZ1, PTPN9, CENATAC, SLC45A3, RCOR3, IGF1R, CSGALNACT2, BMP4, HADHB, LCP1, SEC24C, LOC100157018, DMRTB1, ST7L, GAK, SATB1, EGFL8, SFXN3, SULT4A1,
WNT2B, FBXL18, TCP1, RBBP5, PREX1, DMPK, KANSL3, MED14, UBLCP1, MGA, MLXIP, PIK3C2B, RNASE1, PDHA1, FICD, TYSND1, MRTFA, CRAMP1, CH25H, STX5, SYT12, KCTD9, DEDD, BECN1, SYNCRIP,
SORCS2, ACKR1, CAVIN2, FOXQ1, PTPN4, LRRC58, TNFAIP3, IGFALS, STAT5A, RALA, IGF2R, EFR3B, TMEM144, DNAJA2, SERPINE2, ZMIZ1, RTF1, RPLP1, GALNS, PLAC8, DCAF1, PPP2R5C, FNDC1, ABHD4, ADAM19,
AHCYL1, DUSP18, PDP1, LOC110255374, SUPT4H1, MPDZ, MARVELD3, SLC7A8, GATM, GAS6, RNF150, MAP4K4, PIGA, KCNJ8, CCNT1, PDGFC, GYG1, UBE2K, DOC2A, PUS10, CLEC2D, CCT4, PPM1F, BCAP31, LOC100512195,
KCNMB1, PCDH7, MIR9-1, LOC100513517, PAPPA, NDUFA3, POPDC2, TNKS, IRAK3, RPL21, NASP, RAB3GAP1, HMX2, PABPN1L, CPLANE1, CTSO, CD247, MED12, F8, ETV6, SETD2, LRIG1, GPX7, USP30, GLT8D2,
CSF3R, ANXA7, ZNF346, RAB27B, CTSZ, CREM, CLPX, IREB2, PCBP4, SH3BP5L, HOXB3, UBXN1, LOC100624329, TGFB2, PHIP, LOC100154323, GIT2, PIGO, UBAP2L, SYNDIG1, TMEM213, AQP5, TMTC2, RBPJ, HHAT,
DLL1, ARHGAP17, FHOD3, IPO9, PIP4K2A, SBNO1, PANK2, ALG8, PSME2, PFAS, MRPS2, TMEM184C, NPEPL1, SLC12A7, CTNS, CAB39, PAQR9, HERC2, POGZ, LSM2, SLK, I3L7K4_PIG, IL17RD, ANKRD16, TUBG2,
CCDC127, SFRP5, CCDC93, NMT1, ING2, CIART, DCAF17, ALCAM, CCDC69, USP34, PIGC, ATXN1L, VAMP3, POFUT4, ORAI3, KERA, KLHL24, TP53INP2, NRXN2, CLDN15, XKR6, USF1, CHMP4B, ACVR2B, CXCL16,
HNF4A, RBM47, TM2D2, RAI14, QSOX1, RBM22, STK17B, ECHDC1, NAP1L1, SAMD8, BTBD8, UBE2L3, CDK14, HCCS, FOXJ1, ZBTB7C, PPP3CB, CIDEA, JAG1, PDCD11, PES1, HSD17B12, LRRC27, LOC100518170, RMND5A,
PTPN21, LOC100153598, A0A287B5Q2_PIG, DCAKD, TPM2, TTL, RPL32, SELENOM, LOC102161654, PARP4, KCNIP1, LOC100522225, MPHOSPH9, GRK5, ZNF445, SKIC2, CCL24, FOS, GSTA4, MFSD6, IFT172, CYTH1, LIMD1, RPE, PDIA5,
TRMT112, NPAS2, ZNF518B, ST3GAL5, PEA15, TSFM, DIPK2B, SMARCD1, MIR27A, BOK, SLC19A1, THBS3, MAMDC4, CNOT2, NCAM1, SYNE2, SEC63, TNRC6B, CDK5RAP2, NRBP1, XRN1, CHCHD3, LOC100623255, ADRB1, SRSF10,
CPNE3, TXNDC15, PXK, TUB, WHR1, MSX1, TGFBR3, LGALS8, AASDH, ATP13A3, ARHGAP5, PPP1R3C, RIN3, SACK1A, ADCK5, FLT1, ZNF207, HMGXB4, HCFC2, SBNO2, DGKH, YWHAG, EMCN, ACADSB, STAU1,
MED12L, TCF4, UBL7, ZNF462, WNT4, MYB, RETREG2, ADAM9, PAFAH1B1, SMYD1, MKKS, ARPC5L, LTBR, LINGO1, FAXC, ASPH, CNOT8, UST, FUNDC2, WT1, SCRN2, SLITRK5, SYNPO2L, KLHL18, CAPZA1,
KCNK17, DOK5, CD84, HLF, RPP40, EEF1AKMT3, RYK, TMEM185A, RHOJ, RNF144A, TRMT6, LOC100514860, SCART1, ACP2, RETSAT, FAM199X, TRUB1, RAB11FIP2, ALDH4A1, SCAF11, ARPC5, ANXA6, MTMR9, ARHGEF9, NDUFS2,
RNF146, VWA5B2, BCL9L, TLE4, PDE6D, TMEM41B, F1RF63_PIG, K7GNK3_PIG, PLAAT3, SDC2, IRAG1, DUSP10, LOC100153366, SUPT20H, AK2, LOC100626318, LOC100154757, HNRNPD, LAPTM4B, ERMAP, C5orf51, RPRD2, B3GALNT2, MNDA, SASH3,
SERINC1, COL8A1, CDK4, QRFP, ITIH5, MTHFR, TRAF1, DENND4A, AP1B1, GATC, LOC110258131, SP3, RNF2, ARHGAP32, ITGA1, SOX13, PITPNM2, MROH6, CLOCK, UFD1, MTFR1L, POLR2M, ECHDC2, F1RW79_PIG, CELSR1,
RTN4RL1, SZT2, NME4, EIF4A3, ANAPC16, ZBTB11, CTTNBP2NL, MKLN1, OPHN1, GPRC5C, PLEKHB1, EMILIN2, PHRF1, SRPRB, CCSER2, LOC100517545, RABAC1, NCKAP1L, GAB2, AMZ2, SOS2, KAT7, ARPC4, ACO1, NTAQ1,
KANSL1, EFHD1, XYLT1, LIMCH1, LEPROT, SHISAL1, BOD1L1, NDUFS6, RAB13, MFNG, BABAM1, IFI30, DAB1, RUVBL1, WIPI2, ADGRL2, LSMEM2, RBL2, ARGLU1, ZNF281, NCOR2, LOC100522569, MADCAM1, WTAP, TCF25,
SHQ1, ADO, CFB, CYP21A1, TAF5L, OR4K2, HEBP1, ERAL1, MAPKAPK2, SSR1, WARS1, SEC14L1, DENND6A, LHB-2, PRKAB2, LOC102166678, MTMR1, TMEM239, NIPBL, RPRD1B, GPC6, SCN4A, CHD2, FAM76A, DPM1,
STK25, SLC9A1, RAB30, FBXO32, CHMP5, VSIR, RAB11A, UBTD1, ENTPD1, NPEPPS, TPR, OR51E2, RNPS1, SLC60A1, LOC100512210, BICC1, TRIM47, GSE1, NOTCH4, CCDC186, MED15, DCP1A, OGDH, KLF6, TMX3,
ZNRF3, FAM120C, AGL, PRKCQ, HM13, PLPP4, HADHA, MAP3K2, ASH1L, SUSD6, PRAP1, CDK6, ssc-miR-199b-5p, PTPRA, RPL35, ZNF75D, LYST, WDR20, GOT2, SLC27A3, PCNX4, GPS2, SLC7A7, SNX7, RPA3,
CC2D2A, C5orf24, NEDD4L, BCL6B, AMELX, PLK1, IGSF10, ILRUN, DNMBP, LOC100736566, LIN7C, HOXA2, P2RX7, MARK4, KIF5B, SYN2, CAPZA2, MGRN1, CITED1, NRROS, OGA, GADD45G, ADGB, PLA2G7, ssc-miR-769-3p,
SDF2, SRSF7, QTMAN, ZFP64, GAL3ST1, CALCOCO1, SORBS1, ZXDC, NUDT7, BTBD3, SCN8A, EPC2, HMBOX1, ARPC1A, AKAP11, GNB5, ADAMTS5, VEGFA, PECAM1, UBTF, FURIN, SPRED3, APMAP, SLC6A4, COBLL1,
PTPRC, SH3RF1, DDX54, PHETA2, PRUNE2, LGALSL, SDE2, TMEM98, RASSF8, TTC13, ARHGEF2, LOC100153340, CCPG1, HEXA, NDUFB2, TYROBP, WNT5B, PPP6R3, LOC100153205, EYA1, CLPB, DPP6, BBX, RASIP1, PRSS16,
MLLT10, CERS2, MTHFD1, RYR2, CCT2, LMBRD2, GLI2, SP1, ATRX, CNOT9, FBXO9, ANK2, RAD21, RBM38, AGA, CCR9, ACAA2, PPP2R5A, TTLL12, ARL1, ERG, DIO2, UBE2N, PRPF40A, S100A6,
CDH16, RNF149, VPS53, KDM1A, PLXNB3, ABI1, MCL1, ATL2, SLC39A14, RAB31, WDFY3, ZDHHC2, AKT3, TSPYL2, SLC25A34, MRC1, IRAK4, CENPI, STT3B, KCNJ2, DCTPP1, PCNA, THSD7A, CD63, GFUS,
TRPM7, CABIN1, VDAC2, BFAR, FH, IARS1, NUDCD1, NSDHL, SLC2A4, LOC100155823, PFKP, NCMAP, TMEM70, MIR210, RAB6A, PUM3, TMC7, ATP2C1, HDGF, TMTC3, AGTR1, LPIN3, GNA12, SLC2A3, SERPINE1,
SOBP, ATXN7, TENM3, SYNPO2, ABHD13, GPD1, CDK12, CHSY1, AFF4, RBMS1, MAVS, CD302, LONRF3, ITGB2, ISG15, PDE8A, LRP10, MIF4GD, TMEM167B, PANK4, BRCA1, CCN1, RYBP, PDE5A, PXDC1,
METTL16, VEZF1, NRDC, FGD1, YPEL1, PLXNC1, DDX55, TESPA1, EXOSC10, PTCH1, TEAD4, RFWD3, IGBP1, MBOAT2, PLAT, ANGEL1, SLC49A4, ARSL, GALNT10, ARHGAP36, HOOK3, VAX1, CCNL2, MSMO1, TFE3,
GGT5, RSF1, ALDH3A2, C1QL4, PROCR, C8orf37, SH3D19, SUSD3, LRRC73, PIAS1, CHMP3, PGAM5, UBP1, RHOB, PRKAR2B, LRIG3, PXMP4, PLXNA1, ANKRD28, WBP1, TTPAL, KCNC2, XIAP, ST7, PLEKHA3,
ACVR2A, AGPAT5, DDX18, POU2F1, NIFK, ITPRIP, SCAPER, NOP58, HAS1, ARID4B, DIMT1, NTRK3, SSBP4, NDFIP1, IQCE, CLSTN1, CLU, NCKAP5L, ASH2L, NFS1, PDZD8, NOP53, FITM2, ALMS1, CLK1,
IDH3B, INPP4A, HDGFL3, TMEM184A, RER1, OR51F2, ADCY5, PRKD1, CD276, SUZ12, DBP, BCLAF1, MPPE1, ADAMTS10, GREM1, SBF1, EIF1AY, SLC1A3, IGFBP4, SLC9A6, UCHL3, SPRY1, BTBD7, SLC22A3, ABCB8,
ANKRD6, AKAP12, ZER1, NUDT21, PTPRK, FCSK, HAMP, SLC11A1, PAPSS2, FCN1, TPPP, DESI2, F1RIK6_PIG, TRMT2A, GLTP, RNF224, DST, CPT1B, SNX33, DGKQ, SSB, SPG11, TNFRSF12A, CTSC, CHIC2,
PAN2, TRAPPC8, DLST, LRP11, RPL27, NCBP3, STX17, DTNB, ACTR8, MYL9, CD68, BACE2, EIF4EBP1, MIR192, ABCC9, PCSK7, PKD2, AAK1, HECA, RSC1A1, PDLIM5, RASSF2, GZMB, SLIT3, TRAPPC2B,
COX7A1, PRKCH, SEC23IP, I3LKY7_PIG, GSG1L, BHLHE40, GPR173, EML4, CMKLR1, CDKL5, PLSCR4, SLC39A7, EPHX2, CLEC14A, TOP2A, ATP11C, PSPC1, PAPOLA, NCSTN, WDR43, LMNB2, LOC100521140, IVNS1ABP, AKTIP, EIF4G1,
UBFD1, CAPN15, ZRANB1, ABHD12, LAMC3, HDAC4, MMUT, PMEPA1, COX5A, POLR2B, ABCA7, VASH1, EZH1, CDK7, RPUSD3, SNORC, KLF3, SSR4, C1QA, GAMT, CLIP3, TTC24, MTUS1, BTRC, ENTPD7,
A0A286ZS34_PIG, EIF3I, COPZ1, VARS2, WDR13, PRKAG1, ACE2, NDUFA9, GPRIN1, SLC25A43, SPINT2, ZC3HAV1, VWA1, PRUNE1, TIMM50, SLC8A2, SIN3A, GDI2, CYTH2, PRORP, USO1, SPOCK3, LMO3, HNRNPA2B1, ZNF800,
ANKLE2, RPS27A, INHBA, MIR195, NPR2, ZNF862, KDM5A, PIGP, ESYT2, UAP1, CABCOCO1, RANBP9, ATG13, RGCC, CD3G, DACT2, CWF19L1, POLR3GL, CUX2, ILK, NEK7, SLC16A5, SAP30BP, STAB1, RPS6KA3,
XPO7, NUDT17, SNAP23, MIR935, SARAF, SIK3, NGEF, HSF4, SNX19, LOC100156664, INO80D, ENTPD4, ALDOC, SPTLC2, IKZF2, SHC1, AIFM2, EIF1, IL1R1, VBP1, WWP2, MSH4, PIANP, COL21A1, RNF152,
ACVR1, DGKD, PSMA4, ADHFE1, SENP3, GTPBP2, PLIN4, NICN1, CHMP2A, LOC110258581, RAB1A, MITF, PSMB1, SELENBP1, ATE1, SCAMP3, ADGRL1, SLC44A1, HOXB2, RSPRY1, CRAT, SLMAP, TMCC3, EGLN1, STAU2,
ARHGAP31, GPBP1, FHL3, PODXL, SCFD2, TMEM184B, CASTOR1, RING1, EPHA4, KCNN4, RECK, PON2, TUT7, RALB, LOC100517900, SYNE1, GORASP1, GPC1, DEF8, XPO5, SCYL2, LAMTOR3, ATP6V1B2, SPAG5, CADM3,
SPI1, EPB41L1, CCDC71L, TCF7L2, NARS1, MIR149, COG4, NAA60, TRA2B, PPCS, ATP10B, CCT3, SPINK4, ZNF398, PPP1R9A, VAC14, ZNF385A, SLC2A12, PIK3C2A, RNF38, ZDHHC14, CCM2, MIR505, SLC38A12, BLTP3A,
ZBTB41, MED6, GLIPR2, SKP2, TXNDC12, GP1BB, SCARB1, TKT, JPH4, KCP, ADAMTS12, PCYOX1, SNTB1, GRK3, TEAD3, EPHB3, CDC42BPA, CYP3A22, TPP2, EXOC1, ZC3H14, LGALS3, CTDSPL, SYBU, LOC102162486,
CHD8, SEMA6D, PLCE1, F1SCQ0_PIG, LTA, ZDHHC9, COG6, EFS, ZFP14, LGALS9, VPS4B, CHST2, SLC52A2, RPL39, FAH, FBXO8, MAPK1IP1L, LIFR, RHPN2, PDGFD, PIP4K2B, DLG1, C16orf58, KIF7, MMP23,
KLF9, LOC100521562, EIF2B5, APLP1, ADGRG6, CDAN1, COX7A2, PABPC4, CHD6, ITGB1, MDN1, SHANK1, CD8A, ERH, THOC1, MTHFSD, AKIRIN1, PPP2CB, MAML2, PLEKHA8, R3HDM1, CBX3, ANKRD27, ACO2, SH3PXD2A,
SLC18A2, UTS2, COPS3, ATG7, KIF2A, PLEKHF1, OR10S1, PIGB, POLR2G, PTGFRN, LRCH4, SERPINE3, ZMYM3, RAB23, AUTS2, AP2A1, ART4, GAS7, PARK7, VKORC1L1, LPAR4, NUP205, ARHGEF26, CWF19L2, MAN2A2,
POM121C, SLC45A1, BAZ2B, EEF2, SLC35G1, ERI3, ETS2, RAPGEF2, INO80, BBLN, CCL5, SLC30A3, ENAH, CCNDBP1, CLDN4, TMEM248, MYO5A, SRSF5, NAA10, SVIL, PCBD1, FOXE3, ATP5MC3, SLC25A36, SUPV3L1,
CDC5L, KDM2A, POLH, RHOA, PDK4, TM2D3, CLIC5, RPS7, UBTD2, FA2H, STX7, SNF8, SPHK1, SLC30A9, NCOA4, ATP8B1, SERBP1, TAPBPL, SMARCA2, NOL4L, CTRC, FMR1, ARAP2, CEBPZ, GTF2A2,
VANGL2, SYAP1, IP6K1, SEPTIN5, CSMD1, COMT, DCT, LRTM2, UVRAG, GOLM1, NIN, BLOC1S2, RAB2A, MIEN1, PSKH1, PYGO1, AHCYL2, ST3GAL2, FGR, ANKRD52, STK38, ASAP3, STRN4, SNRPA, CDC7,
MN1, GDPD5, IRS1, INPPL1, DMTF1, GATA3, GABARAPL2, NDUFS7, ERGIC3, CLUH, UBXN2B, TUSC1, SMPD4, PDS5B, TMTC1, TRIM33, PRDM1, ABRAXAS2, CNNM2, AGPAT3, ERO1A, ARHGEF6, LUC7L3, GNG10, A0A5G2QCF0_PIG,
PIK3AP1, IL17F, TWF2, LCAT, KCNN3, ACTR10, MEOX1, TXNRD1, QDPR, GPC3, CTIF, GRIN2C, SEC11A, GASK1A, ZNF511, XPNPEP3, TERF2, NBEAL1, LXN, SNRNP200, EIF4E, SLC5A2, EDC4, KLF12, CTSV,
BRD4, ZNF827, C14H12orf43, PGD, PTPRE, ZNF703, GYPC, TM7SF3, NXN, CDC27, PFKFB3, RHOU, NR1I2, HLCS, IRF2, MTSS2, EPRS1, WASF2, ZBTB44, CRLF3, PLEKHG2, SZRD1, INTS3, NUP50, DUSP11,
ssc-miR-30a-5p, VSIG10, PRR30, LOC100302368, MIR324, NPC2, ALOX5, OXA1L, CD2, RUNX3, WAC, DIS3L2, SEC62, SLC41A3, IL1B2, CPNE1, BCAS4, LOC100524016, IL4R, DAG1, FRS2, BCLAF3, RNPEPL1, INF2, RPL38,
GID8, EXOC7, SETD5, LOC100524388, MRPL39, ZNF609, SARS1, HIVEP2, I3LAX9_PIG, SH3BP2, APOE, ZMYND8, KIAA1549, KLHL28, IPO11, ELMO2, IFT122, TENT5C, LOC100154959, RORA, ATP5F1A, TRIM66, SLC45A2, SEC22C, HADH,
EXOC6B, XPOT, CEP350, TSPAN14, DLGAP2, PSAT1, OSTF1, RTN4R, EPS8, OR10Z1, DPY30, AGAP2, SLC16A1, ALDH1A2, REPS1, MXI1, CORO1C, BCR, TTC22, SLC25A38, CRB2, NAALADL2, RNF217, KIAA2012, RNF114,
CLMP, SMPD1, IPO13, AFTPH, LRRC20, HSPA12A, ATRAID, CPEB3, SLCO3A1, SMAD2, AK4, CPSF6, RECQL5, EIF4E3, IFNA1, NKD1, NCAPG2, SLC10A7, SNRPD2, BNIP2, DHRS7, SMARCD2, COL9A2, PDPN, NAGK,
TPBG, LOC100520329, P2RY12, SLC7A2, FCER1G, SLC5A9, CUEDC2, MBIP, EDRF1, LOC102159861, VAMP7, DLAT, MEF2A, AHR, PPIL2, RBBP7, DXO, WDR55, SESN1, KIDINS220, FUCA2, NAB2, PPP1R15A, PHACTR2, INPP5A,
TUSC3, NR1D1, RNF44, FEN1, ENPP2, SAP30L, C11orf52, ACTR1B, ALDH6A1, ZNF384, EXD3, ENOPH1, CIZ1, PABIR2, CACNB2, EPB41L4B, KCMF1, RNF103, LOC100152475, LOC100157785, GOLGA1, CCT7, PER1, LOC100516511, LOC100519473,
GMPPA, CALCRL, COMMD6, A0A287BDP1_PIG, SLC2A8, H2AC20, MAP3K7, TRIO, UPK1B, TRIM44, BMP1, ATF2, MINPP1, STRADA, C1orf21, TEX264, NELFE, GXYLT2, BRD3, SRSF2, TCERG1, MIR342, DHX15, CHPT1, ACKR3,
CCRL2, PDCD4, MIR181A-1, PAQR6, SLC25A29, CDK13, PEBP1, P2RX5, ARHGEF25, CCDC88C, ITPK1, FOXJ3, STXBP6, GNRHR2, ANO10, GLI1, SPTAN1, ANO6, SNX27, LDLRAP1, VEZT, SPRED2, LOC100154128, PELI2, SEPTIN7,
TMEM191C, SULF1, RAMP2, NBEAL2, NXF1, C1orf53, SPO11, NCEH1, AP5Z1, SPATS2L, QRICH1, IL17B, GRIA3, RAB3GAP2, TSKU, NLRP12, TNS3, SLC26A5, RPP21, GSPT1, C8orf82, BTAF1, TLE1, SPOCK2, NHS,
DNTTIP2, CIDEB, STK36, LOC100514282, RP1L1, CDKN2A, PITRM1, PDK3, C12orf4, ADAMTS6, CDKN2B, ADA, TMEM135, RPL7, CAMKK2, MGST3, VHL, RGS6, ATP1B1, TTC7B, GYS1, UROS, ACSS1, ABTB3, TMEM229B,
CARD10, CDK20, ZDHHC6, CHAD, ELOB, AKAP17B, PITPNB, TRIT1, PARM1, COPS4, ACP5, F1RJS7_PIG, GOLGA4, RAB19, FAM168A, NFATC2, ITGA11, ARL15, CPED1, PLBD2, MRPS26, PIK3R5, VMP1, GFPT1, CACNG8,
ASXL1, STRA8, FASTKD4, MYSM1, SPON1, EBF3, SNX17, MCFD2, CLDN1, CLDN5, RGPD4, VPS29, C16orf72, MIR181B-2, DNASE1L1, GGTA1, TMEM214, RGL1, PREP, ANK1, EBF2, BAG2, SLC41A1, SLC37A1, ANKRD13C,
SECISBP2L, PKIA, ST6GALNAC2, GALT, TPM1, DUOX2, MOSPD1, LRRK1, LOC100523079, SERTAD3, TRPC1, PPP2R2C, ECE2, UNC45B, CD93, EPB41L2, CCHCR1, LRRC41, HDAC5, ZMYM2, TMA7, AGFG1, DSG2, AP2B1, LRRC28,
NT5DC2, KCNQ4, F1RXG7_PIG, P3H3, CNTLN, ZMYND11, CUL7, KDM4A, RADIL, LOC100152940, STK17A, COPB2, RTCB, WBP11, MEOX2, TMEM141, UCHL5, ATP5F1E, SUN2, ZNF664, REEP3, XPC, MYO18B, LRRTM3, AMIGO1,
RPAP2, SLC37A4, SCLY, TIMM29, SUFU, MRPL14, ARHGAP39, DDIT4L, TNPO1, LRRC8A, MIR1343, GLUD1, CCNH, LANCL2, MRPS21, PSIP1, TAX1BP1, VPS39, BMPR1A, ZNF142, GBA2, AGO4, IGSF3, FAM13C, POLR3D,
CA9, F1S6W1_PIG, ERBB4, POU6F1, BICDL1, NSD2, ZCCHC7, SPECC1L, BOC, ANAPC4, JTB, TEX261, LOC100518330, CEP192, MAPK8, ACSS3, KCNIP2, MOSPD2, MINK1, JAM3, FRMD4B, KCNJ11, PRR13, CREB3L2, MMP14,
AKT1S1, NES, PTCRA, HMG20A, ABI2, DNAJC8, CD1D, COL2A1, BUD13, TAL1, NKTR, SLC25A5, KIF13B, HTRA3, A0A287BQ31_PIG, SNAI2, DEPDC5, MAML3, TPD52, POLD3, PRP4K, LAMB1, JCAD, TSC22D2, NCOA5,
CA11, UHMK1, LRRFIP1, UBE2J1, PHACTR3, SLC35B4, RAB36, PYGL, MGMT, OPTN, PLEC, KDM5C, ARFGEF2, RASGEF1A, SUDS3, NNAT, CABLES1, ARHGAP12, DCP1B, PCCB, F8A1, PRKAR1A, SF3A1, ILKAP, ATF3,
COQ2, OTOS, STRN, SLC38A5, XPNPEP1, TXN, TMED3, MESD, PPA1, VPS35, ND6, TBC1D23, TMEM231, GRSF1, ANPEP, MAL, CEBPA, TIA1, ssc-miR-365-3p, CASR, HYCC2, LOC100737988, TAB2, MFAP2, CAMK2G

Term: inferior vena cava
The venous trunk for the lower extremities and for the pelvic and abdominal viscera; it begins at the level of the fifth lumbar vertebra by union of the common iliac veins, passes upward on the right of the aorta, and empties into the right atrium of the heart.
Identifier: BTO:0002682
Parent terms: is a vena cava
